Organism: Caenorhabditis elegans
Source: Gene Ontology annotations
Aspect: molecular function
Evidence codes: IBA biological aspect of ancestor; IDA direct assay; IEA electronic annotation; IPI physical interaction; ISS sequence or structural similarity

Genes annotated directly (22):
- ace-3 (Carboxylic ester hydrolase): enables, IPI with ace-3 PMID:10891266
- allo-1 (Allophagy receptor allo-1): enables, IDA PMID:29255173
- app-1 (Xaa-Pro aminopeptidase app-1): enables, IPI with app-1 PMID:11606206
- cep-1 (Transcription factor cep-1): enables, IDA PMID:17581633
- cps-6 (Endonuclease G, mitochondrial): enables, IPI with cps-6 PMID:22223640
- dct-1 (NIP3 homolog): enables, IDA PMID:11114722
- golg-5 (Golgin-84): enables, ISS
- hlh-1 (Myoblast determination protein 1 homolog): enables, IPI with hlh-1 PMID:9187144
- hlh-2 (Helix-loop-helix protein hlh-2): enables, IPI with hlh-2 PMID:11076762; IPI with hlh-2 PMID:9187144; IPI with hlh-2 PMID:9716413
- lin-32 (Protein lin-32): enables, IPI with lin-32 PMID:11076762
- madd-2 (E3 ubiquitin-protein ligase TRIM9): enables, IPI with madd-2 PMID:20627078
- pde-2 (putative 3',5'-cyclic phosphodiesterase pde-2): enables, IBA
- phb-2 (Mitochondrial prohibitin complex protein 2): enables, ISS
- rde-4 (DRBM domain-containing protein): enables, IPI with rde-4 PMID:16603715
- sahd-1 (Deoxynucleoside triphosphate triphosphohydrolase sahd-1): enables, IDA PMID:37567474
- sel-10 (F-box/WD repeat-containing protein sel-10): enables, IPI with sel-10 PMID:18718460
- smu-1 (Smu-1 suppressor of mec-8 and unc-52 protein): enables, IPI with smu-1 PMID:27150041
- sod-1 (Superoxide dismutase): enables, IDA PMID:16234242
- sop-2 (Polycomb protein sop-2;SAM domain-containing protein): enables, IDA PMID:12791274
- ssp-19 (Sperm-specific class P protein 19): enables, IPI with ssp-19 PMID:15388931
- syd-2 (Liprin-alpha): enables, IPI with syd-2 PMID:22072677
- syg-2 (Nephrin;Synaptogenesis protein syg-2): enables, IPI with syg-2 PMID:21858180

Genes annotated directly: enables, IEA (4):
gpdh-1, C34C12.8, nadk-2, gpdh-2

GO term: protein homodimerization activity
Binding to an identical protein to form a homodimer.
Identifier: GO:0042803
Parent terms: is a identical protein binding; is a protein dimerization activity
